Organism: Rattus norvegicus
Source: Gene Ontology annotations
Aspect: biological process
Further genes annotated only to more specific terms: 320
Evidence codes: IEA electronic annotation; ISO sequence orthology

Genes annotated directly (6):
- Fgfr2 (fibroblast growth factor receptor 2): acts upstream of or within, ISO | involved in, IEA
- Neurod1 (neuronal differentiation 1): involved in, ISO
- Rbp4 (retinol binding protein 4): involved in, ISO
- Hoxc4 (homeo box C4): acts upstream of or within, ISO
- Smarca4 (SWI/SNF related BAF chromatin remodeling complex subunit ATPase 4): acts upstream of or within, ISO
- Foxe1 (forkhead box E1): acts upstream of or within, ISO

Genes annotated directly: involved in, IEA (8):
- Gli1 (GLI family zinc finger 1)
- Gli2 (GLI family zinc finger 2)
- Gli3 (GLI family zinc finger 3)
- Hoxb4 (homeo box B4)
- Hoxd4 (homeo box D4)
- Kdm2a (lysine demethylase 2A)
- Kdm2b (lysine demethylase 2B)
- Nipbl (NIPBL, cohesin loading factor)

GO term: embryonic organ morphogenesis
Morphogenesis, during the embryonic phase, of a tissue or tissues that work together to perform a specific function or functions. Morphogenesis is the process in which anatomical structures are generated and organized. Organs are commonly observed as visibly distinct structures, but may also exist as loosely associated clusters of cells that work together to perform a specific function or functions.
Identifier: GO:0048562
Parent terms: is a animal organ morphogenesis; is a embryonic morphogenesis; part of embryonic organ development
Child terms with annotated genes: embryonic heart tube morphogenesis (65); embryonic genitalia morphogenesis (4); ear morphogenesis (152); embryonic eye morphogenesis (37); embryonic digestive tract morphogenesis (20); notochord morphogenesis (12); embryonic skeletal system morphogenesis (104); otic vesicle morphogenesis (9)
